Organism: Homo sapiens
Source: Harmonizome dataset GO Biological Process Annotations 2015
Set type: biological process

Genes (161):
GPC5, SPOCK2, CHST15, NDST4, SLC35D2, HGF, GUSB, B3GNT3, HPSE2, FUCA1, OMD, AGRN, ITIH1, EXTL3, NCAN, HAS2, PGLYRP1, CHST11, HAS3, PIM1, ITIH3, GXYLT1, B4GALT1, KERA, EXT2,
UGDH, PDGFRB, CD44, LYG2, B3GNT1, B4GALT2, NDST2, SPACA3, GPC4, PAPSS2, CHST12, ITIH2, MAMDC2, SLC9A1, SLC35B2, SDC4, CLN6, GALNT5, NDST1, CHST7, AKT1, HAS1, PGLYRP3, XYLT2, HYAL4,
CHST3, IL15, BGN, HS3ST3A1, ITIH5, LYVE1, GPC3, GLB1, HYAL2, B3GNT4, IDUA, EXTL1, IGF1, HEXA, HS6ST2, HS2ST1, CHST9, GLCE, SDC1, HYAL3, PXYLP1, CHST5, CHPF, CHST13, B3GNT7,
FGF2, DCN, HMMR, NDST3, PGLYRP4, CSGALNACT2, B3GALT6, BCAN, SLC26A1, CHST14, LUM, B4GALT7, SLC35B3, ITIH6, BPNT2, CHST6, XYLT1, PAPSS1, HS3ST2, CSGALNACT1, HSPG2, SGSH, GALNS, SLC35D1, CEMIP,
ITIH4, SDC3, CHPF2, B3GAT2, SPOCK3, B4GALT3, CHSY1, HS6ST1, HPSE, GPC2, GPC6, CSPG5, DSE, ANGPT1, B4GALT6, HYAL1, STAB2, IL1B, NDNF, CHST2, VCAN, TGFB1, ST3GAL6, GPC1, B4GALT4,
GNS, ST3GAL3, FOXC1, LYG1, CHP1, B3GNT2, EXTL2, PGLYRP2, HS3ST5, PRELP, SLC26A2, HGSNAT, CHST1, ST3GAL2, NAGLU, ST3GAL4, B3GAT1, FMOD, EGFLAM, CHSY3, HS3ST3B1, B3GAT3, ST3GAL1, DSEL, HS3ST1,
IDS, ABCC5, OGN, SDC2, B4GALT5, CSPG4, CYTL1, ARSB, EXT1, HEXB, UST

Gene list: glycosaminoglycan metabolic process
The chemical reactions and pathways involving glycosaminoglycans, any one of a group of polysaccharides that contain amino sugars. Formerly known as mucopolysaccharides, they include hyaluronic acid and chondroitin, which provide lubrication in joints and form part of the matrix of cartilage. The three-dimensional structure of these molecules enables them to trap water, which forms a gel and gives glycosaminoglycans their elastic properties. (Gene Ontology, GO_0030203)
Link: http://amigo.geneontology.org/amigo/term/GO:0030203
